# Alg11 (ALG11, alpha-1,2-mannosyltransferase)

Organism: Drosophila melanogaster
Source: TFLink, small- and large-scale evidence

Targets (30):
- Arp3 (Actin-related protein 3)
- ATPsynbeta (ATP synthase, beta subunit)
- CG11076 (uncharacterized protein)
- CG11859-RA
- CG15514 (uncharacterized protein)
- CG2004 (uncharacterized protein)
- CG32017 (uncharacterized protein)
- Dis3 (Dis3)
- Dis3-RA
- eEF1gamma (eukaryotic translation elongation factor 1 gamma)
- eEF5 (eukaryotic translation elongation factor 5)
- GlnRS (Glutaminyl-tRNA synthetase)
- HmgZ (HMG protein Z)
- Kif3C (Kinesin family member 3C)
- Kots (Kotsubu)
- msk (moleskin)
- Mybbp1A (MYB binding protein 1a)
- Nup37 (Nucleoporin 37kD)
- Orc2 (Origin recognition complex subunit 2)
- ppk29 (pickpocket 29)
- RIOK2 (RIO kinase 2)
- RpL11 (Ribosomal protein L11)
- RpL22 (Ribosomal protein L22)
- RpL30 (Ribosomal protein L30)
- RpL36 (Ribosomal protein L36)
- RpL37-1 (Ribosomal protein L37-1)
- RpS27 (Ribosomal protein S27)
- RpS3A (Ribosomal protein S3A)
- RpS8 (Ribosomal protein S8)
- Rrp5 (Ribosomal RNA Processing 5)
